Structure: CEPDL
Species: Caenorhabditis elegans
Database: WormBase anatomy annotations
Description: Cephalic neurons, contain dopamine
Identifier: WBbt:0004938
Parent terms: is a CEP; is a head neuron; is a embryonic cell; part of dorsal ganglion; part of cephalic sensillum dorsal left

Genes expressed here (52):
- acc-2 (Acetylcholine-gated chloride channel subunit acc-2): WBPaper00060815 | enriched, WBPaper00065841
- ace-1 (Acetylcholinesterase 1): WBPaper00003620 | enriched, WBPaper00065841
- acr-16 (Acetylcholine receptor subunit alpha-type acr-16): uncertain, WBPaper00028761
- alr-1 (Homeobox ARX homolog alr-1): WBPaper00060123 | enriched, WBPaper00061340; WBPaper00065841
- arrd-17 (Arrestin domain-containing protein 17): WBPaper00040739
- asic-1 (Degenerin-like protein asic-1): WBPaper00032385; WBPaper00064563 | enriched, WBPaper00065841
- atat-2 (Alpha-tubulin N-acetyltransferase 2): WBPaper00037771 | enriched, WBPaper00061340; WBPaper00065841
- bas-1 (Aromatic-L-amino-acid decarboxylase): WBPaper00024422; WBPaper00060815 | enriched, WBPaper00061340; WBPaper00065841
- cat-1 (Major facilitator superfamily (MFS) profile domain-containing protein): WBPaper00003348 | enriched, WBPaper00061340; WBPaper00065841
- cat-2 (Biopterin-dependent aromatic amino acid hydroxylase family profile domain-containing protein;Tyrosine 3-monooxygenase): WBPaper00003844; WBPaper00006021 | enriched, WBPaper00061340; WBPaper00065841
- cat-4 (GTP cyclohydrolase 1): WBPaper00046585 | enriched, WBPaper00065841
- ceh-10 (Homeobox protein ceh-10): WBPaper00002186
- ceh-40 (Homeobox protein ceh-40): WBPaper00042519
- ceh-43 (Homeobox domain-containing protein;Homeobox protein ceh-43): WBPaper00060123 | enriched, WBPaper00061340; WBPaper00065841
- ceh-9 (Homeobox protein ceh-9): uncertain, WBPaper00060815
- che-2 (WD_REPEATS_REGION domain-containing protein): WBPaper00003761 | enriched, WBPaper00061340
- cle-1 (Collagen alpha-1(XVIII) chain;Endostatin domain-containing protein;Fibronectin type-III domain-containing protein): WBPaper00004615
- dat-1 (Sodium-dependent dopamine transporter): WBPaper00004653; WBPaper00026637; WBPaper00031346; 4 more | enriched, WBPaper00061340; WBPaper00065841
- dop-2 (Dopamine receptor 2): WBPaper00006021 | enriched, WBPaper00065841
- efhc-1 (DM10 domain-containing protein): WBPaper00049670; WBPaper00056339 | enriched, WBPaper00061340; WBPaper00065841
- egl-43 (Zinc finger protein egl-43): WBPaper00003422 | enriched, WBPaper00061340
- exc-7 (RRM domain-containing protein): WBPaper00058767 | enriched, WBPaper00061340
- fax-1 (Nuclear hormone receptor family member fax-1): WBPaper00003941
- flp-22 (SPSAKWMRF-amide 3): WBPaper00024197
- hlh-13 (Helix-loop-helix protein 13): WBPaper00045920; WBPaper00045923 | enriched, WBPaper00061340
- lgc-41 (Ligand-Gated ion Channel): WBPaper00064696 | enriched, WBPaper00061340; WBPaper00065841
- lin-41 (Protein lin-41): WBPaper00061922
- mapk-15 (Mitogen-activated protein kinase 15): WBPaper00051560; WBPaper00052965; WBPaper00053550 | enriched, WBPaper00061340; WBPaper00065841
- nhr-67 (Nuclear hormone receptor family member nhr-67): WBPaper00035106 | enriched, WBPaper00061340; WBPaper00065841
- nid-1 (Nidogen): WBPaper00003979
- nmgp-1 (Neuronal Membrane GlycoProtein): WBPaper00062210
- nphp-2 (ANK_REP_REGION domain-containing protein): WBPaper00046152 | enriched, WBPaper00061340
- octr-1 (G-protein coupled receptors family 1 profile domain-containing protein): WBPaper00031303
- osm-6 (Intraflagellar transport protein 52 C-terminal domain-containing protein): WBPaper00002980 | enriched, WBPaper00061340; WBPaper00065841
- pnc-1 (nicotinamidase): WBPaper00045161 | enriched, WBPaper00061340
- ptc-3 (Protein patched homolog 3): WBPaper00037993
- qdpr-1 (Dihydropteridine reductase): WBPaper00046585 | enriched, WBPaper00065841
- sin-3 (Paired amphipathic helix protein sin-3): WBPaper00029394
- sng-1 (Synaptogyrin homolog 1): WBPaper00039786
- srab-12 (Serpentine Receptor, class AB (class A-like)): WBPaper00024667 | enriched, WBPaper00065841
- sre-37 (Serpentine receptor class epsilon-37): uncertain, WBPaper00005281
- sulp-2 (STAS domain-containing protein): WBPaper00025075
- tba-9 (Tubulin alpha chain): WBPaper00036195 | enriched, WBPaper00061340; WBPaper00065841
- tbb-4 (Tubulin beta-4 chain): WBPaper00036195 | enriched, WBPaper00061340; WBPaper00065841
- trp-4 (Ion transport domain-containing protein): WBPaper00060815 | enriched, WBPaper00061340; WBPaper00065841
- tsp-17 (Tetraspanin-17): WBPaper00046082
- ttll-11 (Tubulin polyglutamylase ttll-11): WBPaper00053343 | enriched, WBPaper00065841
- tyra-3 (G-protein coupled receptors family 1 profile domain-containing protein): WBPaper00031303; WBPaper00038234 | enriched, WBPaper00061340
- unc-9 (Innexin;Innexin unc-9): WBPaper00034741
- vab-3 (Paired box protein 6 homolog): WBPaper00060123 | enriched, WBPaper00065841
- vem-1 (Protein vem-1): WBPaper00024484
- zfh-2 (Zinc Finger and Homeobox;Zinc finger homeobox protein 4;Zinc finger protein): WBPaper00060123 | enriched, WBPaper00061340; WBPaper00065841

Genes expressed here: WBPaper00060815 (5):
- dop-3 (Dopamine receptor 3)
- arrd-4 (Arrestin C-terminal-like domain-containing protein)
- acr-5 (Acetylcholine receptor subunit alpha-type acr-5)
- gpa-18 (G Protein, Alpha subunit)
- flp-12 (FMRF-Like Peptide)

Genes expressed here: WBPaper00060123 (14):
ceh-100 ceh-21 ceh-30 ceh-38 ceh-39 ceh-41 ceh-44 ceh-48 ceh-58 ceh-74 ceh-82 ceh-88 ceh-89 nsy-7

Genes expressed here: enriched, WBPaper00061340 (196):
F44E5.4, tppp-1, daf-19, R07E5.17, ric-4, F41E7.9, ccep-290, ptl-1, mfb-1, F01E11.3, egg-4, ift-139, bbs-9, C18D4.6, mksr-2, F45E1.1, Y73F8A.5, K01A2.10, nssp-38, C44B11.1, C54G6.2, nrx-1, wdr-31, T02E1.8, tmem-138,
prp-6, msi-1, exp-2, syd-1, F36F2.8, Y67A10A.7, nssp-60, cla-1, cfap-20, R01H2.7, ZK813.5, nlr-1, dyf-19, unc-43, rom-2, rab-28, W10G6.6, klp-13, egl-21, bbs-1, gcy-33, lntl-1, srh-277, cal-2, npr-12,
xbx-4, talp-3, inpp-1, inx-1, C31H5.5, hsp-16.48, K07F5.8, wwp-1, Y17G7B.22, ugt-50, unc-129, lron-3, Y38H6C.8, C47E8.11, T03G11.10, tent-5, C10A4.3, mks-2, F55D12.1, DH11.5, pll-1, acr-23, ced-3, C44B11.6, tmem-231,
mks-3, xbx-1, Y47G6A.32, clip-1, H03A11.2, rfip-1, rgs-6, cnnm-3, dyf-2, tctn-1, fbxb-69, ZK867.2, casy-1, hil-7, nhr-183, ehs-1, C04A11.1, C08F8.15, tbcb-1, C08G9.1, D2007.2, mct-4, his-35, nphp-1, K11H12.7,
F49C5.7, ZC132.11, nlp-1, C43H6.6, ZK721.3, dylt-2, cka-2, T19D12.6, aqp-12, kcnl-2, R01H2.8, F48E3.9, lgc-56, K07C11.10, glr-8, ref-2, his-58, bed-3, F16B3.3, ins-6, Y53G8AM.4, grd-12, lgc-33, F18A11.5, T23C6.4,
unc-41, C33A12.3, T02G5.3, srx-45, cls-1, tbc-7, C52A10.3, F16C3.3, arl-3, R07A4.2, C14A11.5, pitr-4, bbs-4, hsp-16.41, ccdc-149, tmem-17, clc-6, C02B10.3, C08F1.8, R05D7.3, ZK682.7, hst-3.2, C35E7.7, nssp-30, H11E01.3,
E02A10.3, F53G12.4, fmil-1, unc-75, col-36, jbts-14, mks-1, cfh-1, Y17D7B.10, daf-10, arl-13, C35D10.12, T10B5.4, pct-1, Y71H2AM.25, hsp-16.2, arrd-8, F54E4.3, mkk-4, mksr-1, F58H1.5, cal-7, lgc-47, tmem-107, sad-1,
B0222.15, dyf-13, nhr-15, F25B3.2, C06E2.1, F10E7.9, daf-25, W07G4.5, jkk-1, madd-4, hsp-90, C27D6.1, rpi-2, famh-161, clc-31, wdr-60, lgc-30, tpan-1, ZC13.2, nssp-79, sri-47

Genes expressed here: enriched, WBPaper00061340; WBPaper00065841 (78):
- C33A12.4 (TFIP11)
- glb-20 (GLOBIN domain-containing protein)
- R10E12.2 (uncharacterized protein)
- F59F3.6 (Potassium channel tetramerization-type BTB domain-containing protein)
- fkh-8 (Forkhead box protein pes-1)
- lgc-53 (Neur_chan_memb domain-containing protein)
- osta-1 (Organic solute transporter alpha-like protein 1)
- C27A2.8 (Protein sleepless)
- che-13 (Intraflagellar transport protein che-13)
- F49E12.8 (Protein phosphatase inhibitor 2)
- C05G5.5 (Metalloprotease TIKI homolog)
- mks-5 (Protein fantom)
- Y102A11A.9 (HALZ domain-containing protein;Lebercilin domain-containing protein)
- C06C3.3 (Doublecortin domain-containing protein)
- znf-474 (C2HC/C3H-type domain-containing protein)
- shw-1 (BTB domain-containing protein)
- ifta-2 (Intraflagellar transport associated protein 2)
- T14B4.8 (ANAPC4_WD40 domain-containing protein;DPPIV_N domain-containing protein)
- dyf-3 (Clusterin-associated protein 1 homolog)
- nlp-71 (Neuropeptide-Like Protein)
- mgl-1 (G-protein coupled receptors family 3 profile domain-containing protein;putative metabotropic glutamate receptor mgl-1)
- F47G4.5 (Katanin_con80 domain-containing protein)
- F59G1.4 (LisH domain-containing protein;VQ domain-containing protein)
- che-11 (WD_REPEATS_REGION domain-containing protein)
- che-12 (Crescerin-like protein che-12)
- cyp-33C12 (CYtochrome P450 family)
- ift-81 (Intraflagellar transport protein 81 homolog)
- nphp-4 (uncharacterized protein)
- F09E10.7 (DUF4440 domain-containing protein)
- ift-20 (Intraflagellar transport protein 20 homolog)
- tmem-218 (uncharacterized protein)
- ifta-1 (Anaphase-promoting complex subunit 4-like WD40 domain-containing protein)
- che-3 (Cytoplasmic dynein 2 heavy chain 1)
- C40H1.8 (Fungal lipase-type domain-containing protein)
- ast-1 (Transcription factor ast-1)
- osm-5 (Intraflagellar transport protein 88 homolog)
- AH9.6 (uncharacterized protein)
- dyf-6 (Intraflagellar transport protein 46 homolog)
- lgc-20 (Neurotransmitter-gated ion-channel ligand-binding domain-containing protein)
- K08F8.7 (MARVEL domain-containing protein)
- ift-74 (Intraflagellar transport protein 74 homolog)
- zchc-1A (Zinc finger C2HC domain-containing protein zchc-1A)
- dyf-11 (TRAF3-interacting protein 1)
- del-2 (DEgenerin Like)
- bbs-2 (BBSome complex member bbs-2)
- M110.8 (Neural_ProG_Cyt domain-containing protein;Protein ORF59)
- mks-6 (C2 domain-containing protein)
- Y97E10AL.1 (Protein stum homolog)
- F35D11.1 (Protein quiver)
- F58H7.1 (Fibronectin type-III domain-containing protein)
- osm-12 (BBSome complex member bbs-7)
- osm-1 (Intraflagellar transport protein osm-1)
- F53A2.1 (DUF19 domain-containing protein)
- nlp-55 (Neuropeptide-Like Protein)
- T19C3.3 (uncharacterized protein)
- C45G9.14 (uncharacterized protein)
- acc-3 (Acetylcholine-gated chloride channel subunit acc-3)
- gasr-8 (uncharacterized protein)
- bbs-5 (BBSome complex member bbs-5)
- dyf-5 (Serine/threonine-protein kinase dyf-5)
- dyf-1 (Tetratricopeptide repeat protein 30 homolog)
- ZK757.2 (uncharacterized protein)
- twk-3 (Potassium channel domain-containing protein)
- R11G1.1 (EGF-like domain-containing protein)
- lhpp-1 (Phospholysine phosphohistidine inorganic pyrophosphate phosphatase)
- madf-5 (Alcohol dehydrogenase transcription factor myb/sant-like protein)
- H10D18.5 (DUF7153 domain-containing protein)
- bbs-8 (Tetratricopeptide repeat protein 8)
- K10C2.2 (Gustatory receptor)
- twnk-1 (SF4 helicase domain-containing protein)
- dyf-18 (Protein kinase domain-containing protein)
- T08G11.3 (uncharacterized protein)
- hot-2 (Homolog of Odr-2 (Two))
- sto-2 (Stomatin-2)
- arrd-23 (Arrestin C-terminal-like domain-containing protein)
- del-3 (DEgenerin Like)
- F59B10.2 (uncharacterized protein)
- set-11 (SET domain-containing protein)

Genes expressed here: enriched, WBPaper00065841 (97):
acr-20, AH9.4, amt-2, amt-3, aqp-6, B0205.14, C01G5.25, C06E7.2, C08F8.16, C08F8.6, C09D4.1, C29F7.1, C29F7.11, C34C6.3, C50C3.5, cbp-3, cca-1, CD4.1, cdkl-1, cil-7, clc-7, cpna-4, ctsa-2, cyp-23A1, daf-7,
die-1, dmsr-3, drn-1, efn-2, egl-2, F02C12.1, F02C12.2, F09E10.6, F13E6.2, F23C8.13, F36G3.1, F36G3.3, F45H10.5, F56F3.7, fbxc-41, flp-4, frpr-16, gap-3, gar-1, gar-3, gnrr-2, H35N09.1, hot-9, igcm-4, iglr-3,
irk-3, K07H8.9, K09F5.6, lag-2, lgc-58, lge-1, lon-2, lst-5, M117.4, maf-1, mca-2, mec-9, mgl-2, nekl-1, nekl-4, nhx-4, nlp-10, nlp-45, nssp-67, ptp-8, pugs-2, R10E11.5, R11G1.7, sams-4, scl-10,
sdz-26, ser-6, smd-1, src-1, sre-6, sri-45, sri-46, syd-9, T02C1.1, T13H5.1, T19D7.5, T24F1.4, twk-17, viln-1, Y37A1A.3, Y37E11AL.1, ZC404.15, ZK121.2, ZK652.8, ZK688.1, ZK757.10, zyx-1
